# intracellularly cGMP-activated cation channel activity

Organism: Bos taurus
Source: Gene Ontology annotations
Aspect: molecular function
Evidence codes: IBA biological aspect of ancestor; IDA direct assay; IEA electronic annotation; IMP mutant phenotype; ISS sequence or structural similarity

Enables the transmembrane transfer of a cation by a channel that opens when intracellular cGMP has been bound by the channel complex or one of its constituent parts.

Genes annotated directly (8):
- A0AAF6YHR7: enables, IEA
- AQP1 (aquaporin 1): enables, ISS
- CNGA1 (cyclic nucleotide gated channel subunit alpha 1): enables, IDA PMID:10352032; IMP PMID:24164424; IDA PMID:9878057; IBA; 1 more
- CNGA2 (cyclic nucleotide gated channel subunit alpha 2): enables, IDA PMID:9878057; IBA; IEA
- CNGA3 (cyclic nucleotide gated channel subunit alpha 3): enables, IDA PMID:7512693; IDA PMID:8170936; IDA PMID:9878057; IEA; 1 more
- CNGA4 (cyclic nucleotide gated channel subunit alpha 4): enables, IBA
- CNGB1 (cyclic nucleotide gated channel subunit beta 1): enables, IDA PMID:10352032; IEA; IBA
- CNGB3 (cyclic nucleotide gated channel subunit beta 3): enables, IEA

Identifier: GO:0005223
Synonyms: intracellular cGMP activated cation channel activity; intracellular cGMP-activated cation channel activity
Parent terms: is a intracellularly cyclic nucleotide-activated monoatomic cation channel activity
